Organism: Mus musculus
Source: Alliance of Genome Resources disease annotations
Further genes annotated only to more specific terms: 1001
Evidence codes: IEA electronic annotation; TAS traceable author statement

Associated genes (10):
- Pnpla1 (patatin-like phospholipase domain containing 1): implicated via orthology, IEA based on bmm (Dme)
- Pnpla3 (patatin-like phospholipase domain containing 3): implicated via orthology, IEA based on bmm (Dme)
- Pnpla5 (patatin-like phospholipase domain containing 5): implicated via orthology, IEA based on bmm (Dme)
- Isyna1 (myo-inositol 1-phosphate synthase A1): implicated via orthology, IEA based on Inos (Dme)
- Igf2bp2 (insulin-like growth factor 2 mRNA binding protein 2): implicated via orthology, IEA based on Imp (Dme)
- Igf2bp3 (insulin-like growth factor 2 mRNA binding protein 3): implicated via orthology, IEA based on Imp (Dme)
- Igf2bp1 (insulin-like growth factor 2 mRNA binding protein 1): implicated via orthology, IEA based on Imp (Dme)
- Agtrap (angiotensin II, type I receptor-associated protein): implicated, TAS (Agtrap<tm1Tamk>) PMID:23902639
- Slc2a4 (solute carrier family 2 (facilitated glucose transporter), member 4): implicated via orthology, IEA based on SLC2A4 (Hsa)
- Pnpla2 (patatin-like phospholipase domain containing 2): implicated via orthology, IEA based on bmm (Dme)

Disease: acquired metabolic disease
A disease of metabolism that has material basis in enzyme deficiency or accumulation of enzymes or toxins which interfere with normal function due to an endocrine organ disease, organ malfunction, inadequate intake, dietary deficiency, or malabsorption.
Identifier: DOID:0060158
Parent terms: is a disease of metabolism
Child terms with annotated genes: mineral metabolism disease (184); metabolic acidosis (27); hyperprolactinemia (14); hyperuricemia (24); nutrition disease (694); Reperfusion Injury (220); carotenemia (1)
